Organism: Homo sapiens
Source: Enrichr library lncHUB lncRNA Co-Expression
Set type: genes whose expression correlates most with the named gene across public RNA-seq samples
Resource: https://amp.pharm.mssm.edu/lnchub/

Genes (100):
TAAR5, HELB, TEX54, ZNF8, C6orf163, RBM26, CIMAP1A, BAZ2B, OR5W2, SPDYE1, SPDYE21, ZBTB7A, NUTM2G, ARL17B, ANKRD36, SPDYE9, NFILZ, LCOR, ARL17A, OR9Q1, TMEM225, OCLM, GOLGA6C, ATXN7L1, CD160,
ATXN3, GNL3L, OR2B3, RPA4, ABHD18, DAOA, NPIPB6, CWF19L2, THOC2, UBE3D, NPIPB5, PROP1, ANKHD1, HYCC2, TSSK4, TAF3, SLC19A4P, DCLRE1C, ARID1B, SPDYE2B, SPDYE8, KMT2A, ZNF808, FAM221B, TNRC6B,
POU5F2, DCP1A, SPDYE6, AGO3, SLC35G4, ARID2, PIAS1, ANKRD36B, ARRDC5, NCOR1, NPIPB4, ATAD5, PEAK3, GOLGA6D, SREK1IP1, RC3H1, NPIPB3, INO80D, CYLC2, SPDYE2, ZNF506, SLC35G5, ZNF26, ZC3HAV1, NPIPB9,
BAZ1A, POU2F1, SLC60A2, GOLGA6B, PHIP, RBM25, OR4K2, BTBD18, ZNF852, PHYKPL, DEFB118, SLC35G3, CATSPER2, PLEKHA3, PRSS37, EBLN2, SPDYE5, SPDYE16, RSKR, ATRX, CCDC200, ATXN2, ANKHD1-EIF4EBP3, DUSP18, GOLGA8F

Gene set: REV3L-IT1
